Flock House virus: curated Gene Ontology annotations
Source: UniProt-GOA
Evidence codes: EXP inferred from experiment; IDA direct assay; IMP mutant phenotype

5'-3' RNA polymerase activity (molecular function, GO:0034062)
- Q66929 (RNA-directed RNA polymerase): enables, EXP PMID:24466277

symbiont-mediated suppression of host innate immune response (biological process, GO:0052170)
- B2 (Protein B2): involved in, IMP PMID:39601580

host cell cytosol (cellular component, GO:0044164)
- B2: is active in, IDA PMID:39601580; is active in, IDA PMID:31917956

host cell mitochondrial outer membrane (cellular component, GO:0044193)
- Q66929: located in, EXP PMID:30205593; located in, EXP PMID:36693094; located in, EXP PMID:12208963

host cell mitochondrion (cellular component, GO:0033650)
- B2: located in, EXP PMID:36560715
